Organism: Gallus gallus
Source: Gene Ontology annotations
Aspect: molecular function
Evidence codes: IEA electronic annotation

Genes annotated directly (1):
- SIRT1 (sirtuin 1): enables, IEA

Further genes annotated to more specific terms (2):
- PCYT2 (phosphate cytidylyltransferase 2, ethanolamine)
- SIRT6 (sirtuin 6)

GO term: histone H3K deacetylase activity
Removal of an acetyl group from a lysine residue in a histone H3.
Identifier: GO:0141050
Parent terms: is a histone deacetylase activity
Child terms with annotated genes: histone H3K14 deacetylase activity, NAD-dependent (1); histone H3K9 deacetylase activity, NAD-dependent (1); histone H3K18 deacetylase activity, NAD-dependent (1); histone H3K56 deacetylase activity, NAD-dependent (1)
